# Ovarian Dysgenesis

Organism: Homo sapiens
Source: Harmonizome dataset DisGeNET Gene-Disease Associations
Set type: disease
Association: gene-disease associations curated from genetic association studies
Measurement: genetic association by data aggregation from genome-wide association and other genetic association studies

Genes (12):
- BMP15 (bone morphogenetic protein 15)
- BRD2 (bromodomain containing 2)
- ESR2 (estrogen receptor 2)
- FSHR (follicle stimulating hormone receptor)
- HARS2 (histidyl-tRNA synthetase 2, mitochondrial)
- HSD17B4 (hydroxysteroid 17-beta dehydrogenase 4)
- MCM9 (minichromosome maintenance 9 homologous recombination repair factor)
- MLH1 (mutL homolog 1)
- MRPS22 (mitochondrial ribosomal protein S22)
- NUP107 (nucleoporin 107)
- PSMC3IP (PSMC3 interacting protein)
- SOHLH1 (spermatogenesis and oogenesis specific basic helix-loop-helix 1)

Link: https://www.disgenet.org/browser/0/1/0/C0342510
